Abnormality of the clavicle
Homo sapiens, Enrichr library DisGeNET

Set type: genes associated with a disease
Resource: https://www.disgenet.org

Genes (24):
CHD4 TBX5 FGFR1 PAX1 DYNC2I2 FGFR3 WDR19 EYA1 TTC21B CEP120 CTSK LRP5 IFT172 IFT140 ANTXR1 SLC26A2 IFT80 DYNC2LI1 DYNC2I1 TNFRSF11B IDUA TNFRSF11A DYNC2H1 SOST
